Phenotype: neuronal cell fate specification variant
Species: Caenorhabditis elegans
Database: WormBase phenotype annotations
Description: Any variation in the processes that govern acquisition of neuronal cell fates compared to control.
Identifier: WBPhenotype:0001510
Parent terms: is a cell fate specification variant; is a neuron development variant
Child terms with annotated genes: loss of asymmetry ASE (22); loss of asymmetry AWC (31); dopaminergic fate atypical (11); transdifferentiation defective (3)

Genes whose perturbation gives this phenotype (213):
- 21ur-15550 (ncRNA): (allele) WBPaper00061738
- acin-1: (RNAi) WBPaper00064339
- acox-1.1: (RNAi) WBPaper00064339
- adsl-1: (RNAi) WBPaper00064339
- ahcy-1: (RNAi) WBPaper00064339
- aho-3: (RNAi) WBPaper00064339
- ahr-1: (allele) WBPaper00006431
- arch-1: (RNAi) WBPaper00064339
- aspm-1: (RNAi) WBPaper00064339
- ast-1 (Transcription factor ast-1): (allele) WBPaper00032994
- B0207.6: (RNAi) WBPaper00064339
- bec-1: (allele) WBPaper00056794
- C08F8.10: (allele) WBPaper00035106
- C30F12.2: (RNAi) WBPaper00064339
- C48B6.2: (RNAi) WBPaper00064339
- cdc-25.1: (RNAi) WBPaper00064339
- cdc-5L: (RNAi) WBPaper00064339
- cdk-9: (RNAi) WBPaper00064339
- cdt-1: (RNAi) WBPaper00064339
- cec-3: (allele) WBPaper00044613
- cel-1: (RNAi) WBPaper00064339
- cerk-1: (RNAi) WBPaper00064339
- ces-2: (RNAi) WBPaper00064339
- cey-2: (RNAi) WBPaper00064339
- cey-3: (RNAi) WBPaper00064339
- cfi-1: (allele) WBPaper00005226
- chaf-2: (RNAi) WBPaper00064339
- che-1: (RNAi) WBPaper00032411
- chp-1: (RNAi) WBPaper00064339
- cir-1: (RNAi) WBPaper00064339
- cox-4: (RNAi) WBPaper00064339
- cox-5B: (RNAi) WBPaper00064339
- crn-1: (RNAi) WBPaper00064339
- csnk-1: (RNAi) WBPaper00064339
- ctn-1: (RNAi) WBPaper00064339
- cyc-1: (RNAi) WBPaper00064339
- cye-1 (G1/S-specific cyclin-E): (RNAi) WBPaper00064339
- dapk-1: (RNAi) WBPaper00064339
- dcp-66: (RNAi) WBPaper00064339
- dhs-4: (RNAi) WBPaper00064339
- drh-3: (RNAi) WBPaper00064339
- drsh-1: (RNAi) WBPaper00064339
- dut-1: (RNAi) WBPaper00064339
- dxbp-1: (RNAi) WBPaper00064339
- E03H4.8: (RNAi) WBPaper00064339
- ears-1: (RNAi) WBPaper00064339
- efl-1: (allele) WBPaper00044613
- egl-13: (allele) WBPaper00044057
- eif-2Bbeta: (RNAi) WBPaper00064339
- eif-3.C: (RNAi) WBPaper00064339
- eif-3.E (Eukaryotic translation initiation factor 3 subunit E): (RNAi) WBPaper00064339
- eif-3.H: (RNAi) WBPaper00064339
- eif-4A3 (RNA helicase): (RNAi) WBPaper00064339
- elpc-1 (Elongator complex protein 1): (RNAi) WBPaper00064339
- elt-1: (allele) WBPaper00061738
- ept-1: (RNAi) WBPaper00064339
- ets-5: (allele) WBPaper00040214
- eva-1: (RNAi) WBPaper00064339
- exos-3 (Exosome complex component RRP40): (RNAi) WBPaper00064339
- F26E4.14 (ncRNA): (RNAi) WBPaper00064339
- F26H9.5: (RNAi) WBPaper00064339
- F31C3.6 (Shavenoid isoform B-like N-terminal domain-containing protein): (RNAi) WBPaper00064339
- F33D11.10: (RNAi) WBPaper00064339
- F55A3.7: (allele) WBPaper00061371
- fcp-1: (RNAi) WBPaper00064339
- fdps-1: (RNAi) WBPaper00064339
- fozi-1: (allele) WBPaper00030973
- gld-2 (Poly(A) RNA polymerase gld-2;polynucleotide adenylyltransferase): (RNAi) WBPaper00064339
- gon-2: (RNAi) WBPaper00064339
- gpaa-1: (RNAi) WBPaper00064339
- gpap-1: (RNAi) WBPaper00064339
- gpi-1: (RNAi) WBPaper00064339
- gsk-3: (RNAi) WBPaper00064339
- ham-1: (allele) WB:WBVar00090169
- hcp-6: (RNAi) WBPaper00064339
- him-1: (RNAi) WBPaper00064339
- hlh-16: (allele) WBPaper00039859
- hlh-2: (RNAi) WBPaper00037739; (RNAi) WBPaper00064339
- hlh-3: (allele) WBPaper00036201; (allele) WBPaper00046940
- hmp-2: (RNAi) WBPaper00064339
- hop-1: (RNAi) WBPaper00064339
- hrpf-1: (RNAi) WBPaper00064339
- hrpk-1: (RNAi) WBPaper00064339
- hrpr-1: (RNAi) WBPaper00064339
- idha-1: (RNAi) WBPaper00064339
- imb-1: (RNAi) WBPaper00064339
- ints-1: (RNAi) WBPaper00064339
- ints-4: (RNAi) WBPaper00064339
- jmjc-1: (RNAi) WBPaper00064339
- K10C3.4 (Transmembrane protein 98): (RNAi) WBPaper00064339
- kin-10: (allele) WB:WBVar00250289; (RNAi) WBPaper00064339
- klp-15: (RNAi) WBPaper00064339
- klp-16: (RNAi) WBPaper00064339
- lag-1: (RNAi) WBPaper00061641
- lars-2: (RNAi) WBPaper00064339
- let-526: (RNAi) WBPaper00064339
- lin-11: (allele) WBPaper00004906
- lin-13: (allele) WBPaper00044613
- lin-49 (Protein lin-49): (allele) WBPaper00036201
- lin-53: (RNAi) WBPaper00064339
- lin-59: (allele) WBPaper00030973
- lin-61: (allele) WBPaper00044613
- lin-65: (allele) WBPaper00044613
- lmn-1: (RNAi) WBPaper00064339
- lol-1: (allele) WBPaper00036201
- lsy-20: (allele) WBPaper00030973
- lsy-21: (allele) WBPaper00030973
- lsy-22: (allele) WBPaper00036225
- mag-1: (RNAi) WBPaper00064339
- mbtr-1: (RNAi) WBPaper00064339
- mcm-4: (allele) WBPaper00005543
- met-2: (allele) WBPaper00044613
- mex-3: (RNAi) WBPaper00064339
- mfap-1: (RNAi) WBPaper00064339
- mog-7 (GCF C-terminal domain-containing protein): (RNAi) WBPaper00064339
- mrpl-13: (RNAi) WBPaper00064339
- mrpl-15 (Large ribosomal subunit protein uL15m): (RNAi) WBPaper00064339
- mrpl-24: (RNAi) WBPaper00064339
- mrpl-47: (RNAi) WBPaper00064339
- ncbp-2: (RNAi) WBPaper00064339
- ndua-2: (RNAi) WBPaper00064339
- ndub-10: (RNAi) WBPaper00064339
- ndub-7: (RNAi) WBPaper00064339
- nduf-6: (RNAi) WBPaper00064339
- nduf-7: (RNAi) WBPaper00064339
- ned-8: (RNAi) WBPaper00064339
- nfs-1: (RNAi) WBPaper00064339
- ngn-1 (Helix-loop-helix protein ngn-1): (RNAi) WBPaper00037739
- nhr-67: (allele) WBPaper00030973; (allele) WBPaper00035106
- nkb-1 (Sodium/potassium-transporting ATPase subunit beta-1): (RNAi) WBPaper00064339
- nobh-1: (RNAi) WBPaper00064339
- npp-2: (RNAi) WBPaper00064339
- odr-7: (allele) WBPaper00004906
- pabp-2: (RNAi) WBPaper00064339
- par-6: (RNAi) WBPaper00064339
- pfd-6: (RNAi) WBPaper00064339
- pole-1: (RNAi) WBPaper00064339
- pop-1: (RNAi) WBPaper00064339
- pqe-1: (allele) WBPaper00044613
- prp-17: (RNAi) WBPaper00064339
- prp-31: (RNAi) WBPaper00064339
- psf-2: (RNAi) WBPaper00064339
- R07B1.20 (ncRNA): (allele) WBPaper00051514
- rab-10: (RNAi) WBPaper00064339
- rab-5 (small monomeric GTPase): (RNAi) WBPaper00064339
- rae-1: (RNAi) WBPaper00064339
- ran-4: (RNAi) WBPaper00064339
- rba-1 (putative histone-binding protein rba-1): (RNAi) WBPaper00064339
- rbm-12: (RNAi) WBPaper00064339
- rbpl-1 (E3 ubiquitin-protein ligase RBBP6): (RNAi) WBPaper00064339
- ref-2: (allele) WBPaper00033076
- rpb-10: (RNAi) WBPaper00064339
- rpb-5: (RNAi) WBPaper00064339
- rpb-7: (RNAi) WBPaper00064339
- rpl-27: (RNAi) WBPaper00064339
- rpl-31: (RNAi) WBPaper00064339
- rpl-4: (RNAi) WBPaper00064339
- rplp-0: (RNAi) WBPaper00064339
- rpoa-2 (DNA-directed RNA polymerase I subunit RPA2 homolog): (RNAi) WBPaper00064339
- rps-17: (RNAi) WBPaper00064339
- rps-6: (RNAi) WBPaper00064339
- sacy-1: (RNAi) WBPaper00064339
- sec-12: (RNAi) WBPaper00064339
- sel-10: (allele) WBPaper00024442
- skr-1: (RNAi) WBPaper00064339
- skr-2: (RNAi) WBPaper00064339
- smg-2: (RNAi) WBPaper00064339
- smn-1: (RNAi) WBPaper00064339
- smo-1: (RNAi) WBPaper00064339
- snpc-4: (RNAi) WBPaper00064339
- snx-27: (RNAi) WBPaper00064339
- snx-3: (RNAi) WBPaper00064339
- spg-7: (RNAi) WBPaper00064339
- spt-16 (FACT complex subunit spt-16): (RNAi) WBPaper00064339
- sur-6: (RNAi) WBPaper00064339
- syf-1: (RNAi) WBPaper00064339
- T19E7.24 (ncRNA): (allele) WBPaper00056794
- T23G4.128: (allele) WBPaper00051514
- T25G3.3 (60S ribosomal export protein NMD3): (RNAi) WBPaper00064339
- tads-1: (RNAi) WBPaper00064339
- taf-1: (RNAi) WBPaper00064339
- taf-4: (RNAi) WBPaper00064339
- tag-296: (RNAi) WBPaper00064339
- tat-5: (RNAi) WBPaper00064339
- tdpt-1: (RNAi) WBPaper00064339
- teg-4: (RNAi) WBPaper00064339
- tent-5: (RNAi) WBPaper00064339
- tgs-1: (RNAi) WBPaper00064339
- tin-44: (RNAi) WBPaper00064339
- tlf-1: (RNAi) WBPaper00064339
- tlp-1: (allele) WBPaper00051514
- tmed-3 (GOLD domain-containing protein): (RNAi) WBPaper00064339
- top-1: (RNAi) WBPaper00064339
- trmt-6: (RNAi) WBPaper00064339
- trt-1: (allele) WBPaper00039859
- ttx-3: (allele) WBPaper00036201
- uba-2: (RNAi) WBPaper00064339
- ubc-12: (RNAi) WBPaper00064339
- unc-37: (allele) WBPaper00036225
- unc-4: (allele) WB:WBVar00142975
- vab-15: (allele) WBPaper00051514
- vep-1 (Myb-like domain-containing protein): (RNAi) WBPaper00064339
- vps-4: (RNAi) WBPaper00064339
- W09G3.7: (RNAi) WBPaper00064339
- Y23H5B.5 (U3 small nucleolar RNA-associated protein 15 homolog): (RNAi) WBPaper00064339
- Y34D9A.7: (RNAi) WBPaper00064339
- Y47D9A.1: (RNAi) WBPaper00064339
- Y71F9B.2: (RNAi) WBPaper00064339
- ZC247.1: (allele) WBPaper00004906
- ZC247.2: (allele) WBPaper00004906
- ZC247.6: (allele) WBPaper00004906
- zipt-11 (Zinc transporter ZIP11): (RNAi) WBPaper00064339
- ZK973.1: (RNAi) WBPaper00064339

Further genes annotated to more specific terms (53):
- 21ur-15583 (ncRNA)
- bkip-1 (BK channel Interacting Protein)
- C01G10.20
- C25D7.19
- C32C4.16 (uncharacterized protein)
- C55B7.13 (ncRNA)
- ced-3 (Cell death protein 3 subunit p17)
- ced-4 (Cell death protein 4)
- ceh-36 (Homeobox protein ceh-36)
- ceh-43 (Homeobox domain-containing protein;Homeobox protein ceh-43)
- ceh-6 (Homeobox protein ceh-6)
- cog-1 (Homeobox domain-containing protein)
- daf-11 (Receptor-type guanylate cyclase daf-11;guanylate cyclase)
- die-1 (C2H2-type domain-containing protein)
- dopy-3
- dopy-6
- egl-2 (Potassium voltage-gated channel protein eag)
- egl-5 (Homeobox protein egl-5)
- inx-19 (Innexin-19)
- lim-6 (LIM/homeobox protein lim-6)
- lin-17 (Frizzled-4)
- lsy-12 (Histone acetyltransferase lsy-12)
- lsy-2 (Zinc finger protein lsy-2)
- lsy-27 (Zinc finger protein lsy-27)
- lsy-6 (ncRNA)
- mdss-1 (Recep_L_domain domain-containing protein)
- nsy-1 (Mitogen-activated protein kinase kinase kinase nsy-1;mitogen-activated protein kinase kinase kinase)
- nsy-4 (Clc-like protein)
- nsy-7 (Transcription factor nsy-7)
- odr-1 (guanylate cyclase)
- olrn-1 (G_PROTEIN_RECEP_F1_2 domain-containing protein)
- pct-1 (Cyclin-dependent kinase 17)
- pig-1 (Maternal embryonic leucine zipper kinase)
- R03C1.6 (ncRNA)
- rbbp-5 (Retinoblastoma-binding protein homolog 5)
- sax-3 (Protein sax-3)
- sax-5
- sek-1 (Dual specificity mitogen-activated protein kinase kinase sek-1)
- slo-1 (BK channel;Calcium-activated potassium channel slo-1)
- slo-2 (RCK N-terminal domain-containing protein)
- tax-2 (Cyclic nucleotide-binding domain-containing protein)
- tax-4 (Cyclic nucleotide-gated channel)
- tir-1 (ADP-ribosyl cyclase/cyclic ADP-ribose hydrolase;NAD(+) hydrolase tir-1;Sterile alpha and TIR motif-containing protein 1)
- trp-4 (Ion transport domain-containing protein)
- unc-104 (Kinesin-like protein unc-104)
- unc-2 (Voltage-dependent calcium channel type A subunit alpha-1)
- unc-33 (Amidohydrolase-related domain-containing protein;Protein unc-33)
- unc-36 (Voltage-dependent calcium channel unc-36)
- unc-43 (Calcium/calmodulin-dependent protein kinase II association-domain domain-containing protein;Calcium/calmodulin-dependent protein kinase type II)
- unc-44 (AO66 ankyrin;Ankyrin-2;Trans-sialidase;UNC-44;ZU5 domain-containing protein)
- unc-76 (MitMem_reg domain-containing protein;UNC-76)
- vab-3 (Paired box protein 6 homolog)
- ztf-6 (Zinc finger protein ztf-6)
